# CHiP PHC1-16625203

Organism: Mus musculus
Source: Enrichr library ESCAPE
Set type: gene sets from embryonic stem cell studies: binding targets, perturbation responses, interactions and screen hits
Resource: http://www.maayanlab.net/ESCAPE/

Genes (922):
1700030K09Rik, 2510009E07Rik, 2900005J15Rik, 38414, 4930447C04Rik, 4930515G01Rik, 4933430I17Rik, 5730596B20Rik, 5930403N24Rik, 6030405A18, 9030612E09Rik, 9630013D21Rik, 9930014A18Rik, A330008L17Rik, A330017A19Rik, A730085E03Rik, A830031A19Rik, AB041550, Abcb8, Dcc, Abhd6, Ccr9, Actrt3, Adam10, Adamts19,
Adamts2, Adamts5, Adamts1, Adcy8, Adgra2, Adgrb2, Adm, Adra1a, Adra1d, Adra2b, Adrb1, Agtr2, AI314180, AI314976, AI449705, AI450540, AI451006, AI661453, AI849156, AI851790, Aimp1, Ajm1, Alcam, Aldh1a2, Alx3, Alx4,
Ankib1, Ankrd13a, Ankrd33b, Anp32-ps, Anp32a, Ar, Arg2, Arhgap20, Arhgap29, Armc6, Arx, Asb3, Ascl1, Atf3, Atg9b, Atoh1, Atoh8, Atp2a2, Atp7b, AU022252, AU040320, Avpr1a, AW125753, B3galt6, B4galnt1,
B4galnt2, B630019A10Rik, Bach2, Baiap2l1, Barhl2, Barx1, Barx2, BC002059, BC014699, BC021381, BC034068, BC038286, BC049806, BC055811, BC061194, Bcan, Bcl11a, Bcl11b, Bcl2l11, Bcor, Bdnf, Bhlhb9, Bhlhe22, Bhlhe23, Bhlhe41,
Bin1, Bmi1, Bmp4, Bmp6, Bmp7, Bnip3l, Boc, Brd4, Brinp3, Bsx, C130021I20, Ca11, Ca7, Cables1, Cacna2d3, Cacnb2, Cacnb3, Cadps2, Calcoco1, Caln1, Calr3, Camk2d, Cav1, Cbln2, Cbln4,
Cbx2, Cbx4, Cbx8, Ccbe1, Ccdc12, Ccdc163, Ccnd1, Ccnd2, Ccni, Cd14, Cd24a, Cd44, Cdc42ep1, Cdc45, Cdca3, Cdh11, Cdh13, Cdh2, Cdh22, Cdh4, Cdh8, Cdk14, Cdk5r2, Cdkn1c, Cdkn2c,
Cdx2, Cebpa, Celf4, Cgas, Chfr, Chrd, Chst15, Chst2, Chst7, Chst8, Cimap1b, Cimip3, Cited1, Cited4, Cldn2, Cldn3, Clic6, Clmp, Clock, Clpp, Clstn1, Cnih3, Cnppd1, Cnr1, Cntfr,
Cntnap1, Col12a1, Col19a1, Col27a1, Col2a1, Col4a1, Col4a2, Colec12, Comp, Corin, Cpne7, Crabp1, Creb1, Creb5, Crhr1, Crnde, Ctdspl, Ctif, Cxcl12, Cxcr4, Cxxc4, Cyp1b1, Cyp24a1, Cyp26a1, Cyp27b1,
D130079A08Rik, D15ERTD785E, Dach1, Dbx1, Dgat2, Dhcr24, Dio3, Dipk1c, Disc1, Dkk2, Dll1, Dll4, Dlx1, Dlx2, Dlx3, Dmbx1, Dmrt1, Dmrt2, Dmrt3, Dmrta1, Dmrta2, Dnaja3, Dnaja4, Dnajc22, Dpf3,
Dtx3l, Duoxa2, Dusp4, Dync1i2, E130018O15Rik, E130114P18Rik, Ebf1, Ebf2, Edil3, Eef1d, Efhd1, Efna5, Efnb2, Egr2, Egr3, Egr4, Eid1, Eif3d, Eif5, Elfn1, En1, En2, Eny2, Eomes, Epas1,
Epha5, Epha7, Erlec1, Erp29, Esrp1, Esrp2, Esx1, Evx1, Evx2, Fam110c, Fbn1, Fbn2, Fbxl19, Fbxo45, Fem1a, Fem1al, Fev, Fezf2, Ffar4, Fgf15, Fgf16, Fgf3, Fgf5, Fgf8, Fgf9,
Fgfr2, Fgfr3, Fli1, Flrt2, Flt1, Flt3, Flt4, Fosl2, Foxa1, Foxa2, Foxb2, Foxc1, Foxc2, Foxd1, Foxd4, Foxe1, Foxe3, Foxf1, Foxf2, Foxg1, Foxl2, Foxp2, Foxq1, Fras1, Frat1,
Frzb, Fst, Fxyd7, Fyco1, Fzd1, Fzd2, Fzd3, Fzd4, Fzd6, Gab1, Gab2, Gabra1, Gabra4, Gabrb1, Gad2, Gadd45g, Galnt12, Galnt17, Gap43, Gata3, Gata4, Gata5, Gata6, Gbx2, Gdf10,
Gdf6, Gdf7, Gdnf, Gfra1, Gfra2, Ghsr, Gjb2, Gm10643, Gm1833, Gm5089, Gmpr2, Gnal, Gngt1, Gp5, Gpat3, Gpc5, Gphn, Gpr108, Gpr50, Gpsm2, Grhl2, Gria3, Grid1, Grik2, Grin2a,
Grip1, Gsc, Gsc2, Gsk3b, Gsto1, Gsx1, Gsx2, Gtf2f1, Gtf2ird2, Gtpbp2, H2-Q1, H2-Q10, H2-Q7, H2-Q8, Hand1, Hapln4, Hcfc1r1, Hdgfl3, Helt, Hes5, Hes7, Hey1, Hey2, Hhex, Hhip,
Hipk2, Hlx, Hmbox1, Hmga1, Hmga2, Hmx1, Hmx3, Hoxa1, Hoxa10, Hoxa11, Hoxa13, Hoxa2, Hoxa3, Hoxa4, Hoxa5, Hoxa6, Hoxa9, Hoxaas2, Hoxb1, Hoxb13, Hoxb2, Hoxb3, Hoxb4, Hoxb6, Hoxb7,
Hoxb8, Hoxc10, Hoxc12, Hoxc13, Hoxc4, Hoxc5, Hoxc6, Hoxc8, Hoxc9, Hoxd10, Hoxd11, Hoxd13, Hoxd9, Hpcal4, Hpse, Hs3st1, Hs3st3b1, Hsd17b1, Hsf4, Hspa1a, Hspa1b, Hspa1l, Hspa9, Htr1a, Htr1b,
Htr6, Htr7, Ifnlr1, Igf2, Igfbp5, Il15ra, Ina, Insm1, Ints9, Irf2, Irf5, Irs4, Irx1, Irx2, Irx3, Irx3os, Irx5, Isl1, Isl2, Islr2, Jph1, Jun, Katnb1, Kazald1, Kcna1,
Kcna6, Kcnab2, Kcnc4, Kcnj2, Kcnk12, Kcns3, Kctd8, Kif21a, Kif26b, Kirrel1, Kirrel3, Klf2, Klhdc1, Klhl5, Mafa, Kremen2, Lats2, Lbx1, Lef1, Lepr, Lhx2, Lhx5, Lhx6, Lhx8, Limch1,
Lipg, Lmbrd1, Lmo1, Lmo2, Lmx1a, Lmx1b, LOC385769, LOC386518, LOC432662, LOC432907, LOC434573, LOC436493, LOC545554, LOC546091, LOC546387, Loxl3, Lrat, Lratd2, Lrba, Lrfn5, Lrp8, Lrrn1, Lrrn4, Lrrtm1, Mab21l1,
Mab21l2, Macrod2, Maf1, Mafb, Map3k1, Map7d1, Mapk14, Ebf3, Marcks, Matn4, Mdga2, Med29, Megf11, Meis1, Mertk, Mfsd2a, MGC68323, Mir9-2hg, Mkks, Mkx, Mllt3, Mlxipl, Mmachc, Mmp16, Mnx1,
MRG1, Mrpl47, Mrps18b, Msh2, Msx1, Msx2, Ncbp2, Ncbp2as2, Ncdn, Ndnf, Ndufb3, Ndufb5, Ndufs8, Nebl, Nedd8, Nefl, Nefm, Negr1, Nell1, Nes, Neto1, Neurod2, Neurog1, Neurog2, Neurog3,
Nfatc1, Nfia, Nfil3, Nfix, Nfkbib, Nfya, Nhlh2, Nkx1-2, Nkx2-2, Nkx2-3, Nkx2-4, Nkx2-5, Nkx2-9, Nkx3-2, Nkx6-1, Nkx6-2, Myc, Nol4, Npas2, Nphp4, Npnt, Npr3, Nptx1, Npy, Nr2e1,
Nr2f2, Tec, Nr6a1, Nrn1, Nrp1, Nrp2, Ntf3, Ntn1, Ntrk2, Ntrk3, Nubp2, Nudcd1, Oaf, Obi1, Ocln, Olig1, Olig2, Olig3, Onecut1, Onecut2, Onecut3, Opcml, Id3, Osr1, Osr2,
Otp, Otx1, Otx2, Ovol1, Ovol2, P3h1, Paf1, Paics, Pantr1, Paqr9, Parm1, Parp9, Pax1, Pax2, Pax3, Pax5, Pax6, Pax7, Pax8, Pax9, Pcdh1, Pcdh10, Pcdh18, Pcdh7, Pcdh8,
Pcdhga10, Pcdhga11, Pcdhga12, Pcdhga3, Pcdhga8, Pcdhga9, Pcdhgb2, Pcdhgb5, Pcdhgb6, Pcdhgb7, Pcdhgc3, Pcdhgc4, Pcdhgc5, Pcsk5, Pdgfra, Pdik1l, Pdx1, Peg10, Peli2, Pfdn4, Pfdn6, Pgr, Phf13, Phf6, Phlda2,
Phldb2, Phox2a, Phox2b, Pip5k1c, Pitx1, Pitx3, Pkp1, Plekhj1, Plk5, Plxna4, Plxnc1, Pmaip1, Podxl, Pole3, Polrmt, Pou3f2, Pou3f3, Pou3f4, Pou4f2, Pou4f3, Ppat, Ppic, Ppm1l, Ppp1r10, Ppp1r14c,
Ppp2r2c, Prcc, Prdm16, Prdm8, Prkag2, Prkci, Prkg2, Rax, Prok2, Prokr2, Prox1, Prph, Prr35, Psmb8, Ptger3, Ptger4, Ptgr3, Pth1r, Ptpn13, Ptprm, Ptprt, Ptpru, Pxdc1, Rab20, Rai2,
Ranbp10, Rap2c, Rapgef3, Rasgrf1, Rbmxl1, Rel, Reln, Rem1, Rfx1, Rgl3, Rgs10, Rgs2, Rgs20, Rgs7bp, Rheb, Riok3, Ripk2, Ripk4, Rnf150, Rnf220, Rnf5, Ror2, Rtn4rl1, Rtn4rl2, Ryr2,
Samd5, SCA1, Scarf2, Sdf4, Sel1l3, Sema3a, Sema3e, Sema5b, Sema6a, Sema6d, Serinc2, Serpine2, Setd7, Sez6l, Sf3a2, Sfrp2, Sfrp5, Sgce, Sgpp2, Sharpin, Shc3, Shc4, She, Shh, Shox2,
Sidt1, Sim1, Sirt2, Six1, Six2, Six3, Six3os1, Six6, Skor1, Slbp, Slc10a7, Slc16a2, Slc24a2, Slc29a4, Slc30a2, Slc30a3, Slc32a1, Slc6a20a, Slit2, Slitrk3, Slx4ip, Smarca2, Smg7, Smo, Snx24,
Snx33, Snx4, Snx9, Sobp, Sorcs3, Sowahb, Sowahd, Sox11, Sox18, Sox21, Sox3, Sox7, Sox9, Sp1, Sp7, Sp8, Spast, Spats2l, Spon1, Spred1, Spry1, Spsb3, Spsb4, Srd5a2, Sstr1,
Sstr4, St13, St6gal1, St8sia2, St8sia3, Stk40, Stt3a, Stxbp6, Sugp2, Susd6, Svep1, Tacstd2, Tal1, Tango2, Tarbp2, Tbc1d4, Tbcc, Tbck, Tbr1, Tbx15, Tbx18, Tbx2, Tbx20, Tbx3, Tbx4,
Tbx5, Tcf21, Tdrd6, Tesc, Tfap2b, Tfap2c, Tfap2d, Tfap2e, Tgfbr1, Thbd, Thoc1, Thoc6, Thpo, Tiam2, Tifa, Tigd5, Timm9, Tlcd4, Tll1, Tlx1, Tlx2, Tlx3, Tmeff2, Tmem116, Tmem121b,
Tmem132e, Tmem163, Tmem178, Tmem229a, Tnfrsf1a, Tnfsf9, Tox, Tpm1, Tpm2, TRA1, Traf4, Trhde, Trib2, Tril, Trp73, Trpv4, Tshz1, Tsnaxip1, Tulp1, Twist2, Ube2j1, Ucn, Ufd1, Unc13b, Unc5c,
Unc5d, Uncx, Uqcr10, Usp48, Usp5, Vav3, Vax1, Vax2, Vgll2, Vsx1, Vsx2, Vwa2, Vwc2, Wdfy3, Wdr46, Wdr53, Wls, Wnt1, Wnt16, Wnt2b, Wnt3, Wnt5a, Wrap73, Wt1, Xpa,
Xpnpep3, Zar1, Zc3h8, Zc3hav1, Zdhhc14, Zeb2, Zfp263, Zfp467, Zfp469, Zfp503, Zfp521, Zfp536, Zfpm1, Zfpm2, Zic1, Zic2, Zic4, Zmat5, Zmiz1, Znrf2, Znrf4

Study: PMID:16625203
